galactose:proton symporter activity
Homo sapiens, Gene Ontology annotations

Enables the transfer of a solute or solutes from one side of a membrane to the other according to the reaction: galactose(out) + H+(out) = galactose(in) + H+(in).

Identifier: GO:0015517
Synonyms: galactose:hydrogen symporter activity
Parent terms: is a galactose transmembrane transporter activity; is a hexose:proton symporter activity
Aspect: molecular function
Evidence codes: ISS sequence or structural similarity

Genes annotated directly (1):
- SLC45A1 (solute carrier family 45 member 1): enables, ISS
